D-aminoacyl-tRNA deacylase activity
Schizosaccharomyces pombe, Gene Ontology annotations

Catalysis of the reaction: a D-aminoacyl-tRNA + H2O = a D-alpha-amino acid + a tRNA + H+.  Removal of a D-amino acid from a charged tRNA.

Identifier: GO:0051499
Parent terms: is a aminoacyl-tRNA deacylase activity
Child terms with annotated genes: D-tyrosyl-tRNA(Tyr) deacylase activity (1)
Aspect: molecular function
Evidence codes: IEA electronic annotation; ISS sequence or structural similarity

Genes annotated directly (1):
- dtd1 (D-Tyr-tRNA deacylase): enables, IEA; ISS
